microRNA set: TFIID-class transcription factor complex binding (GO:0001094)
Species: Rattus norvegicus
Database: miEAA, GO Annotations indirect mature

microRNAs (5):
rno-miR-181a-5p, rno-miR-30b-5p, rno-miR-34a-5p, rno-miR-30c-5p, rno-miR-30a-5p
